ITPRIP
Homo sapiens, miEAA, miRTarBase mature

microRNAs (25):
- hsa-miR-6508-3p
- hsa-miR-4494
- hsa-miR-2276-3p
- hsa-miR-4660
- hsa-miR-5587-3p
- hsa-miR-8077
- hsa-miR-548an
- hsa-miR-124-3p
- hsa-miR-93-3p
- hsa-miR-3622b-5p
- hsa-miR-5047
- hsa-miR-4772-5p
- hsa-miR-5011-5p
- hsa-miR-3944-5p
- hsa-miR-1301-3p
- hsa-miR-335-5p
- hsa-miR-4640-5p
- hsa-miR-3910
- hsa-miR-4709-3p
- hsa-miR-6792-5p
- hsa-miR-6794-5p
- hsa-miR-4716-3p
- hsa-miR-4726-5p
- hsa-miR-190a-3p
- hsa-miR-30a-5p
